DrugBank Drug Targets
Organism: Homo sapiens
Source: Harmonizome
Sets of proteins targeted by drugs by manual literature curation

IGHG1, IGHG2, IGKC (5-BETA-ANDROSTANE-3,17-DIONE; An androstane-3,17-dione with a 5beta-configuration. (Chemical Entities of Biological Interest Ontology, CHEBI_16985))
PLA2G1B (1-DECYL-3-TRIFLUORO ETHYL-SN-GLYCERO-2-PHOSPHOMETHANOL)
COMT ((3,4-DIHYDROXY-2-NITROPHENYL)(PHENYL)METHANONE)
LGALS3 (2,3,5,6-Tetrafluoro-4-Methoxy-Benzamide)
NOS2, TPH1 (7,8-Dihydro-L-Biopterin)
DECR1 (6-METHYL-2(PROPANE-1-SULFONYL)-2H-THIENO[3,2-D][1,2,3]DIAZABORININ-1-OL)
CTSB (METHYL N-({(2S,3S)-3-[(PROPYLAMINO)CARBONYL]OXIRAN-2-YL}CARBONYL)-L-ISOLEUCYL-L-PROLINATE)
MMP12, MMP2 (AE-941)
F10 (5-CHLORO-N-{(3S)-1-[(1S)-1-METHYL-2-MORPHOLIN-4-YL-2-5-CHLORO-N-{(3S)-1-[(1S)-1-METHYL-2-MORPHOLIN-4-YL-2-SULFONAMIDE; A pyrrolidin-2-one that has formula C19H23ClN4O5S. (Chemical Entities of Biological Interest Ontology, CHEBI_47442))
NCOA1, PPARG ((2S)-3-(1-{[2-(2-CHLOROPHENYL)-5-METHYL-1,3-OXAZOL-4-YL]METHYL}-1H-INDOL-5-YL)-2-ETHOXYPROPANOIC ACID)
IGHG2, IGKC (ECGONINE METHYL ESTER; The O-debenzoyl analogue of cocaine. (Chemical Entities of Biological Interest Ontology, CHEBI_31529))
PRSS1 (Bis(5-Amidino-2-Benzimidazolyl)Methane Ketone Hydrate)
DCPS, EIF4E (7-Methyl-Gpppa)
BCHE, CSF2RA (recombinant human GM-CSF)
CPA1 (D-[(N-Hydroxyamino)Carbonyl]Phenylalanine)
PYGM (2-(Beta-D-Glucopyranosyl)-5-Methyl-1,3,4-Oxadiazole)
PLA2G2E (3-{3-[(DIMETHYLAMINO)METHYL]-1H-INDOL-7-YL}PROPAN-1-OL)
F10, F2 ((2R)-2-(5-CHLORO-2-THIENYL)-N-{(3S)-1-[(1S)-1-METHYL-2-MORPHOLIN-4-YL-2-OXOETHYL]-2-OXOPYRROLIDIN-3-YL}PROPENE-1-SULFONAMIDE; A pyrrolidin-2-one that has formula C18H24ClN3O5S2. (Chemical Entities of Biological Interest Ontology, CHEBI_47161))
RNASE1 (Uridine-2',3'-Vanadate)
PTGS1 (Flurbiprofen Methyl Ester)
CHRFAM7A ({(2Z)-3-[(6-chloropyridin-3-yl)methyl]-1,3-thiazolidin-2-ylidene}cyanamide; The (Z)-stereoisomer of thiacloprid. (Chemical Entities of Biological Interest Ontology, CHEBI_39176))
PKIA, PRKACA (N-METHYL-1-[4-(9H-PURIN-6-YL)PHENYL]METHANAMINE)
PPARG (2-{5-[3-(6-BENZOYL-1-PROPYLNAPHTHALEN-2-YLOXY)PROPOXY]INDOL-1-YL}ETHANOIC ACID)
WEE1 (4-(2-chlorophenyl)-8-(2-hydroxyethyl)-6-methylpyrrolo[3,4-e]indole-1,3(2H,6H)-dione)
PLA2G2E ((2-CARBAMOYLMETHYL-5-PROPYL-OCTAHYDRO-INDOL-7-YL)ACETIC ACID)
MAPKAPK2 ((3R)-3-(aminomethyl)-9-methoxy-1,2,3,4-tetrahydro-5H-[1]benzothieno[3,2-e][1,4]diazepin-5-one)
KAT2B ((3E)-4-(1-METHYL-1H-INDOL-3-YL)BUT-3-EN-2-ONE)
DHFR ([N-(2,4-DIAMINOPTERIDIN-6-YL)-METHYL]-DIBENZ[B,F]AZEPINE)
PLAU (7-Methoxy-8-[1-(Methylsulfonyl)-1h-Pyrazol-4-Yl]Naphthalene-2-Carboximidamide)
GSK3B ((3e)-6'-Bromo-2,3'-Biindole-2',3(1h,1'h)-Dione 3-Oxime)
